microRNA set: Jagn1
Species: Mus musculus
Database: miEAA, miRTarBase mature

microRNAs (1):
mmu-miR-26a-5p
